# mitotic spindle pole

Organism: Homo sapiens
Source: miEAA, miRPathDB GO Cellular component mature

microRNAs (2):
- hsa-miR-149-5p
- hsa-miR-1911-5p
